Organism: Homo sapiens
Source: Enrichr library Jensen COMPARTMENTS
Set type: proteins located in a subcellular compartment
Resource: http://compartments.jensenlab.org/

Genes (19):
- AFG3L2 (AFG3 like matrix AAA peptidase subunit 2)
- ATP12A (ATPase H+/K+ transporting non-gastric alpha2 subunit)
- ATP4A (ATPase H+/K+ transporting subunit alpha)
- HSA-MIR-25-3P
- HSPD1 (heat shock protein family D (Hsp60) member 1)
- IMMT (inner membrane mitochondrial protein)
- ITM2A (integral membrane protein 2A)
- LGI1 (leucine rich glioma inactivated 1)
- LYPD4 (LY6/PLAUR domain containing 4)
- MAIP1 (matrix AAA peptidase interacting protein 1)
- MCU (mitochondrial calcium uniporter)
- MCUB (mitochondrial calcium uniporter dominant negative subunit beta)
- MCUR1 (mitochondrial calcium uniporter regulator 1)
- MICU1 (mitochondrial calcium uptake 1)
- MICU2 (mitochondrial calcium uptake 2)
- PRMT1 (protein arginine methyltransferase 1)
- SOD1 (superoxide dismutase 1)
- SP7 (Sp7 transcription factor)
- UCP2 (uncoupling protein 2)

Gene list: EmrE multidrug transporter complex
